primary cilium
Homo sapiens, Harmonizome dataset COMPARTMENTS Curated Protein Localization Evidence Scores

A cilium found on many different cell types that is typically present in a single copy per cell. A primary cilium may have a variable array of axonemal microtubules and may or may not contain molecular motors. (Gene Ontology, GO_0072372)

Set type: cellular component
Association: protein-cellular component associations by integrating evidence from manual literature curation
Measurement: association by literature curation

Genes (138):
SPTBN5, RPGR, RAB8A, ODF2, NPHP3, PARD3, CEP41, TULP3, MYO7A, TBCC, RAB10, UNC119B, PKD1L1, UMOD, CCSAP, OCRL, GNAT1, GNAT2, PPEF2, AHI1, PKD2L1, TBC1D30, PKHD1, MACIR, FAM161A,
GNB1, ARL13B, TMEM237, RP1, PCARE, RAB15, RHO, ARL3, RAB8B, ABCA4, SMO, DHRS3, TMEM216, TMEM17, IFT122, IQCB1, GUCY2D, GUCA1B, GRXCR1, GPR161, BBS4, MAK, NPHP1, TMEM231, SPA17,
PROM1, GUCA1C, GUCA1A, GUCY2F, CC2D2A, OPN1MW2, CEP290, RP1L1, PDE6B, PDE6A, PDE6G, GNGT1, PDE4C, TOPORS, RILPL2, NEK8, TTBK2, TCTN2, PCDH15, KIF3A, TCTN1, STRCP1, B9D1, TMEM67, GRK1,
TULP1, RILPL1, STRC, MKS1, IFT56, OPN1LW, OPN1SW, ADCY5, OPN1MW, NAPEPLD, WDR19, B9D2, DYNC2LI1, SHANK2, MCHR1, PKD1, PKD2, PAFAH1B1, GNAT3, SSTR3, GLI1, GLI3, GLI2, PHLPP2, PRKCA,
IFT46, ROM1, CETN1, PTGS1, CNGA1, MYRIP, MYO5A, IFT57, IFT88, PDC, IFT52, SAG, TUBG1, CNGA3, NPHP4, KCTD10, RAB27A, CETN3, MYO3B, PTCH1, INHA, CACNA1F, SEPTIN2, MERTK, CDHR1,
KNCN, CETN2, TTC8, DYNC2H1, SUFU, IFT20, PTPRK, IFT140, RPGRIP1, USH1C, PRPH, CNGB3, ARR3
